GO term: D-serine ammonia-lyase activity
Species: Danio rerio
Database: Gene Ontology annotations
Description: Catalysis of the reaction: D-serine = pyruvate + NH4+.
Identifier: GO:0008721
Parent terms: is a ammonia-lyase activity
Aspect: molecular function
Evidence codes: IEA electronic annotation

Genes annotated directly (1):
- zgc:162816 (zgc:162816): enables, IEA
